ZNF502 (zinc finger protein 502)
Homo sapiens, ChEA3 tissue library, brain

Content: genes co-expressed with the factor in samples of this tissue

Co-expressed genes (300):
RANP5, ZNF441, ZNF189, RP13-488H8.1, ARID5B, RP11-553D4.2, TAGLN2P1, CTB-20D2.1, RP11-111F5.6, HSPE1P6, SUMO2P16, SPA17, HIF1A, RP11-697E2.6, INTS6P1, PKD1L3, TTLL13, ANKRD13C, RBBP6, THAP12, MARCHF7, NUTM2G, NUDT4, RP11-95J11.1, OFD1P2Y,
PIGW, TPMTP2, ZNF23, AC006539.3, GRSF1, RP11-474D14.2, ZCCHC9, TTC3P1, DCTN5, RP3-382I10.7, RP11-1084A12.1, RNF17, FITM2, RP11-567O18.1, CRHBP, AP000654.5, DDHD1, NGF, LONP2, AL357140.1, ZNF57, MRPS21P8, ATG5, RPL9P3, CAPZA1,
NEDD1, CTC-260E6.9, SFR1P1, LIMS3, FAM185A, LSG1, DIMT1, USP41P, MAP4K3, FAM197Y9, RPL34P6, INTS6, SLF2, SRSF3, RP11-472F14.4, DNTTIP2, RP11-241J12.3, TIGD1, SRSF6, CCDC83, DPH6, RP11-201O14.1, LSM11, SNX5, CNOT8,
SPDYE2, RP11-429A20.2, ZNF263, SLC30A7, FPGT, RP11-368J21.3, ZIC2, UNC5C, RBPJ, LZTFL1, PRKAB1, WDR12, FCGR2B, TBC1D23, EEF1B2P3, MCOLN3, SPDYE21, WDR73, RP11-529H22.1, RPL23AP58, RNF111, EFL1P1, FNDC3B, NAA25, ARF6,
RNF41, RP4-687K1.2, NPPB, RTKN2, GRWD1, ABCE1, RP4-635E18.9, HMGB1P21, SEC31A, ZNF655, RP11-77K12.5, FAM13B, CNOT9, ADGRG4, MCM9, PLOD2, BNC2, RP11-109N23.5, CCDC15, RPL35AP23, MED13L, AC012513.4, SSR1, AC024937.6, WFDC11,
RP11-484L7.2, DHX40, TMSB4XP2, RBM17P3, CATSPERT, HBP1, RNF20, SLC68A2P, DOCK1, TTC21B, RP11-153M7.3, CD55, BTF3P12, BUB1, LMO7DN, STK38L, TEX35, LDHAL6CP, SPDYE6, TMEM33, RPAP2, ERVW-1, FABP2, CFAP206, LLNLF-191C12.1,
ZFP62, GTSF1, NDUFAF6, CFAP69, AK3P3, GCSAML, NCOA3, FMR1, ZNF69, SPMIP11, SMG1P4, CHD1, TXLNA, OR13C1P, ZNF391, CENPF, TMEM68, RP11-139K1.2, POTEH, RP11-3K24.1, AF131215.1, GALR1, PTPRVP, EZH2P1, SRSF10,
RP11-507D14.4, ZNF251, SREK1, PCK1, PKHD1, SMC5, GOLGB1, ZNF736P9Y, LINC02898, FAM117B, ATOSA, DDX55, LRRC37A14P, DELEC1, EGF, AC009133.22, TMEM87B, PARP15, POTEC, DDX10P1, C14orf119, RP11-386I23.1, WDR48, SLC39A11, PDS5A,
SPDYE18, STX8P1, RP11-749H20.3, COLEC11, KCTD6, SCLT1, HYAL4, AC016142.1, AC104981.1, AL133335.1, MYOM3, B3GALNT1P1, GAPDHP62, NDUFB4P11, CHUK, DOCK11, GPN1, MANEA, PRDM14, CLN5, AC092881.1, RNF217, STK31, GBP4, ADNP,
RPL5P4, SLC35A1, POU2AF1, NPHP3, DDAH1, EIF1AD, HTRA4, OTOA, SLC15A2, FYTTD1, IER5, UBA5, FILIP1L, CHRM5, AL137860.1, CTD-2311M21.2, F2RL1, MTCO3P21, RP13-395E19.4, OPN1SW, ARID1B, TTC19, C1QTNF9, RP11-801G16.2, FGF5,
PRDM7, HMGN4, AIRE, BRMS1, TAS2R15P, OR7E59P, CCDC73, AC109829.2, RANBP17, RRM1, UBASH3B, INSL6, TMEM236, SCART1, MGAT4C, ZNF670-ZNF695, DAOA, CFTR, GOT2P2, OTX1, MAP4K5, RGPD5, RPL36AP43, GADL1, MMS22L,
MRPS21P7, LY9, TRNT1, SPDYE1, ZNF566, HAUS8, LINC00933, TPH2, CPQ, RP11-382J24.2, ORC4, ASPM, POPDC2, FOCAD, TP53INP1, CH17-260O16.1, PPP1CB, HLA-DQB2, TP53BP1, LRRC25, ZNF626, CNIH1, RBM47, WTAP, ARHGAP42P5
